Organism: Homo sapiens
Source: Enrichr library Rare Diseases AutoRIF ARCHS4 Predictions
Set type: genes associated with a disease
Resource: https://amp.pharm.mssm.edu/geneshot/

Genes (200):
TOM1, LILRB1, IL17RA, SLC43A2, EFHD2, LAMP1, TYMP, KCNQ1, CYTH1, CD4, CCR5, LILRB2, FGR, EHD1, NINJ1, CHST15, CD68, PIK3AP1, GPR132, HLA-E, CHST11, CCRL2, FCGRT, ARHGEF2, PIM3,
NBEAL2, SPHK1, IL10RA, STAT5A, ADGRE5, RHOG, LGALS9, RPS6KA1, LILRB3, TBC1D2B, GRAMD1A, TCIRG1, PLAUR, DHX58, MYO9B, ITGAX, MPEG1, PTPRE, SOCS3, CCR1, IER3, CD274, MMP19, RAPGEF1, SIGLEC1,
ANXA11, NPL, OGFR, PTAFR, IFNGR2, NFKB1, NFKBIE, LIMK2, HLA-B, APOL6, CHMP4B, GRN, N4BP1, TNFAIP2, C5AR1, PRKCD, MGAT1, TLR2, ADA2, SPI1, CREG1, CTSZ, FBRS, PLEKHO1, HLA-A,
NCF2, NADK, AMPD3, IL1RN, PSAP, TNIP1, NCF1B, LRP10, TAP1, TICAM1, ARHGAP30, THEMIS2, TMEM127, DNM2, GBP2, MSC, ELL, CTSS, NCKAP1L, ADORA2A, CYBB, MAN2B1, EMILIN2, ZNF710, MAPKAPK2,
PIK3R5, KLF13, GAK, STXBP2, GMIP, OGFRL1, RIPK1, ARRB2, VASP, ZC3H12A, GNAI2, PARP12, SH3BP1, NOD2, SLC6A6, ADGRE2, HELZ2, CEBPB, PILRA, RELB, PLEKHO2, IL13RA1, MYO1G, AOAH, SBNO2,
ISY1-RAB43, CYTH4, LAPTM5, TRIM25, TLR8, ICAM1, AQP9, SLAMF7, PFKFB3, PARP10, TYROBP, WAS, LCP1, SECTM1, SOD2, IL6R, LCP2, RNF19B, MAP2K3, LILRB4, ARHGAP27, TNFRSF14, ADAM8, ARHGAP31, IGF2R,
IL4R, ELF4, SUSD6, CASP5, STAT6, FURIN, GPR84, MVP, SIGLEC9, FOSL2, SLC15A3, RASSF5, TEP1, STK40, EHBP1L1, NFKB2, SMAP2, BCL3, ACSL1, HCLS1, CTSH, APOBR, ITGAM, HCK, MX2,
IFI30, OSCAR, ARHGEF11, UNC93B1, CSF2RB, SQOR, IRF5, TRAF1, PLCB2, ARAP1, PPP1R18, LYN, IRF1, TNFRSF1B, AP5B1, STX11, SIRPA, MOB3C, NIPAL4, ZNFX1, IRAK2, PTPN1, FMNL1, TMBIM1, LITAF

Set: Eosinophilic esophagitis
